Juvenile Myoclonic Epilepsy
Homo sapiens, DisGeNET, all sources

UMLS: C0270853
Class: Disease or Syndrome

Score 0.3 or more (8):
- EFHC1 (EF-hand domain containing 1)
- GABRA1 (gamma-aminobutyric acid type A receptor subunit alpha1)
- CACNB4 (calcium voltage-gated channel auxiliary subunit beta 4)
- JRK (Jrk helix-turn-helix protein)
- CLCN2 (chloride voltage-gated channel 2)
- KCNQ3 (potassium voltage-gated channel subfamily Q member 3)
- GABRD (gamma-aminobutyric acid type A receptor subunit delta)
- CILK1 (ciliogenesis associated kinase 1)

Score 0.1 to 0.3 (2):
CTF1, BRD2

Score below 0.1, mostly text-mined (64):
CHRNA4, GABRG2, EJM2, GRM4, GJD2, CSTB, SCN1A, CHRNA7, GABBR1, GABRB3, GJA8, IGHE, KCND3, KCNQ2, ME2, TAP1, TRPM2, SEC14L2, EFHC2, BCL9, HCN2, CASR, DNMT1, ATN1, EXT1,
F2, GABRA5, HLA-DPB1, HLA-DQA1, HLA-DRB1, HLA-F, KCNJ3, KCNJ6, CFP, ABCB1, PLXNB1, SELENOP, SLC6A4, SLC12A2, TFAP2B, ALDH5A1, PER3, PER2, TOP3B, ABCG2, CLOCK, SLC12A6, PADI4, REM1, RMDN1,
LGSN, RMDN3, LRRC1, SYBU, CPA6, SLC12A5, MMEL1, DHX40, NPL, CHRFAM7A, RBM45, RMDN2, MED19, STIN2-VNTR
